# phosphorylation-dependent protein binding

Organism: Danio rerio
Source: Gene Ontology annotations
Aspect: molecular function
Evidence codes: ISS sequence or structural similarity

Binding to a protein upon phosphorylation of the target protein.

Genes annotated directly (2):
- nbn (nibrin): enables, ISS
- ywhag1 (3-monooxygenase/tryptophan 5-monooxygenase activation protein, gamma polypeptide 1): enables, ISS

Identifier: GO:0140031
Parent terms: is a modification-dependent protein binding
